Organism: Mus musculus (genes given as human orthologs)
Source: Harmonizome dataset Allen Brain Atlas Adult Mouse Brain Tissue Gene Expression Profiles
Set type: tissue
Association: gene-tissue associations by differential expression of gene across tissues
Measurement: gene expression by in situ hybridization

High expression (1644):
ALKBH2, GOLM2, TRUB1, CFAP20, MICAL3, BLTP1, SELE, ARF4, EIF5A, SPMIP10, MTCL3, STAU2, YLPM1, CUL1, ITPRID1, PDSS1, ERGIC1, SUPT5H, ZBTB35, KLK12, MYT1L, CRISP2, NUDCD3, SLF2, PXN,
CASKIN1, PSMA1, OTOL1, KRT1, RRP7A, SEPTIN6, PTBP3, FNDC7, WDR43, SH3PXD2B, PGBDF, MED30, GPRC6A, NEURL1, NUP188, SDHAF2, MED29, BLTP2, HINFP, ST14, SLC25A51, CPD, PPP6R3, PAPOLG, NDUFAF3,
TCF23, AREL1, ZNF518B, APLN, TRMT2A, MELK, MARCKSL1, HNRNPDL, RTN4RL1, ZBTB17, ERF, GSPT2, ATP6AP1, MRPS18C, CRAMP1, SOX8, SLC25A22, DENR, CIMAP2, CMPK1, FNDC3A, SLC25A36, FYCO1, ATP6V0A2, EPHA6,
NEURL4, FSCN1, NARS2, MBD1, RCOR1, NUDT16L1, MYBBP1A, CNBP, ADGRB3, NUMA1, METAP2, STX12, POGLUT2, SHTN1, INTS13, AP3M1, WNT1, VASH1, FBXO28, OLFML3, NOL6, MYO5B, PAQR3, AFG3L2, RBKS,
S100A5, IDE, SAMSN1, UBQLN4, MTSS2, PQBP1, CUL9, RXRG, TSPOAP1, TMEM68, CLK4, PDXK, TFAP2C, RTBDN, LMO7, PEX3, SSTR5, SAA1, TMEM119, CDK19, ELK3, PHF12, SLITRK5, CHRNB2, SWSAP1,
GLCE, PAK3, MACC1, ERO1A, PRKRIP1, HMG20A, FIZ1, VDR, SYT13, AGPAT4, ARSB, NIPBL, DLG5, COMMD3-BMI1, TRIM24, NUP43, EMC4, EIF3D, DERL1, MPDU1, RNF215, DPCD, SOX18, MRPL4, CPT1C,
CFAP119, MTFP1, TFPT, PRDM11, MSH3, SPHKAP, PRPF19, SNX12, LAT2, CNOT9, SEC16A, PLEKHF2, AMIGO3, FOXO1, ERLIN1, MOV10, KDELR1, GRK1, MSX2, ANGEL2, FILIP1, ZHX2, SLC25A26, CNOT3, BMPR2,
CAPN9, RASGEF1A, HMGCL, FKRP, B4GALT3, OTULINL, CA8, EIF2AK1, PDHB, MATK, ARMC7, RAD1, ELOVL4, PRR14, CCDC59, PLK5, DVL1, KAT2A, ENTR1, ABHD16B, ABCG2, BCCIP, CHST15, IFT172, SMPDL3B,
SQOR, DCUN1D3, SUGP2, SF3A1, CLDN19, CRLF2, NHSL1, ABCA3, HRAS, AIRE, BOP1, DPY30, RSAD1, ARGLU1, REPS1, CSTPP1, CENPT, C11orf58, TCP1, TRMT5, ANKZF1, WWP2, NPEPPS, GAPVD1, MACO1,
CER1, TPRG1L, MAT2A, FTCD, HEXB, PPARGC1A, TFAP2A, DPM2, WDR77, NUCKS1, SLCO2B1, CMTM4, EDC4, TRMT1, SDC3, EPS8L2, C4orf17, DUSP4, FRMD4A, CCNY, WDR13, WNT9A, ZNF383, NDN, RAC1,
PRPH, HS3ST1, VPS26B, EIF3B, EIF4G2, HSF1, AP3B1, CLEC11A, SLC25A35, ZGPAT, ELMO3, FBXL2, COPS8, NOL11, AP3M2, PHTF2, IL1RAPL1, R3HDM1, ALDH18A1, CDHR5, PPOX, UNC5D, QSOX2, RFC5, SH2B1,
SPACA1, MCOLN2, XRCC6, SESN3, CENATAC, SELENOK, ITGB8, LIMD2, CSPG4, YARS2, EIF4G3, SLC44A3, MRPL44, DDX25, THOC3, RCC1L, RIT1, ATF4, BUB3, ANAPC13, PLPP4, TXNDC9, USP24, CRIPT, VIL1,
FCSK, GTF3C1, CLDN10, FBH1, ASIC2, RPS24, INTS4, TRAPPC12, ZCCHC24, COL4A1, FNBP4, PKIG, PPP2R1A, SNX17, PUM3, RNF25, E2F2, SCLY, CSE1L, ERICH1, ABTB1, CEP15, FBXO16, AP2A2, MRPS17,
LARS1, CELF3, SBSN, KLB, NELL2, PSMD3, SLC25A43, SPATA2L, PKM, SEC23IP, TBL3, DBNDD2, ARF5, TM4SF5, H2BC10, CHL1, INTS6L, FUT2, OSGEP, SIX1, EPM2A, TBPL1, CIAO3, ERCC6L2, RPRM,
TTC4, MDP1, TMOD2, QTRT1, POFUT4, CRIM1, SERP2, LRRC42, ERBB4, HLTF, DBNL, OGFOD1, INPP1, NR1I3, POMK, SEC14L3, C19orf25, SDCBP2, DUSP26, ABCA8, PKIA, ASH1L, IFT122, CNOT1, MANSC1,
RNPEPL1, UBALD2, PICK1, SPATA32, PIGM, CIMAP1D, PTGER4, SCN3B, CDX1, PLCZ1, REEP5, MAFF, ATF6, ACVR1B, CNPY3, RPS7, IGF2BP1, MARCHF5, TNS2, MARVELD3, PRELID1, MND1, AP5M1, ANKRD6, GPRIN1,
BSN, RXRB, PCDH17, GNL3L, POLR1G, TCERG1, ADCY3, YJU2, RALGPS2, EML6, RIPOR3, GBP4, PCNX1, ADCY6, RNF130, SHMT2, SELENOT, ATL2, BMAL1, ANKRD26, RNMT, TIA1, AGTR1, PAM, ZBTB7A,
RRAD, MRPS34, MANEA, CNDP2, KYNU, PBLD, DRP2, CRISPLD1, AGPAT1, FZD3, NCOA2, PRKCZ, ECSCR, ZNF366, ERC2, CLIP1, RASAL2, PYROXD1, NT5C3B, ARMCX2, NAA16, MDH1B, CD2BP2, ANKRD10, NDUFAF4,
LEFTY1, FAM110A, SLC15A1, USP33, ZNF335, UNC119B, SEPTIN5, LRFN5, HPS1, C1orf74, DPM1, MYH3, ZFP57, VCPIP1, DNAJC10, PROC, SLC25A23, MLLT1, ZCCHC7, SLC44A4, P2RY12, ANKRD39, GABARAP, TMLHE, MDGA1,
RPAIN, CENPM, GTF2F1, GJB2, CNTF, GKAP1, TRAF1, TSR3, GORASP1, HENMT1, FBXO9, WSB2, LOC102288414, MCM3AP, STX5, TM4SF4, EIF4G1, CDC40, UQCRC2, TSPYL1, FCGR2B, MORN2, HINT2, ZSWIM3, TMEM38A,
GNAT3, NANOS2, ABCC6, DHRS11, YPEL1, AJAP1, CLCA1, GINS4, NGRN, CD84, KRI1, TFAM, TCEAL9, CYP2E1, PRR12, CTRL, ATAD1, TSPAN7, MAPK8IP1, MPZL3, CD2AP, NAXE, RIOX2, KIF11, LANCL2,
USP42, PJA2, KIF22, BROX, KCNF1, AASDH, SF3B3, SMPD4, ZNF239, IRX1, PSMC2, LRAT, E2F4, STOML2, SETD1A, PEX26, CD96, DCTPP1, NEDD8, RBM41, PIH1D1, SLC12A3, YIPF5, EIF4A3, MMP14,
MEGF8, LONP1, PEX2, ALDH6A1, PPM1G, NT5DC2, MED17, RBM38, SIN3B, CABIN1, TSSK2, GNB1L, TRIP13, POP5, ANKS4B, DHX32, SLC1A5, THEMIS, FEM1A, MVP, ASXL1, SHC2, GNAT2, RHBDD1, HSD17B10,
KRTAP13-2, MIEF1, ACVR2A, YBX1, RPL31, AHRR, STX17, CNGA2, PUS10, POR, GTF2E1, PSMB8, TEX38, SGF29, RNF214, SPNS2, RSPO3, ATG16L1, DNAJB11, CCDC169, LPAR2, LECT2, USP10, CYP1A2, ANKRD46,
EPPK1, NUDT3, YAP1, RNF144B, SHROOM2, TRIM11, UGP2, OLFML2B, ATL1, NUB1, TIMM17B, TRAM1L1, KREMEN2, DCT, RTL3, PIWIL1, NMT2, RPS6KA6, CARS1, KHDRBS1, PSMB5, HBS1L, SMOC1, MTFR1L, RBM34,
PSMD6, ATP11B, NPBWR1, PAX9, SYNE4, IDNK, FHL1, HECTD2, ADCY4, ACBD6, SAR1A, TMEM213, COL6A2, FJX1, FBXO34, FSHB, TLCD3A, SNX22, LDHD, CDK7, RIPK1, CEP72, PBX2, CRTAP, ALDH3A2,
KNG1, GDF9, EPS15L1, PLEKHF1, TMEM116, MOAP1, UNC13B, ZNF18, SLC67A1, MAU2, GCC2, CMA1, ZFAND3, SOST, TMEM11, PDZD11, CHCHD6, MAP4K1, FAM131B, BNIP2, DBN1, ATAT1, ACTL6B, SLC25A12, CWC27,
HLF, ANK3, REXO2, FANCE, COL6A6, PSD, MCPH1, DLST, UBL4A, MPP2, BTBD9, ATM, CWC22, PXMP4, TMED10, TRA2A, NMI, SENP7, B4GALT6, NOP16, APBB3, APOBEC3B, DHX57, EFNA1, BRD7,
LRRN2, EMILIN1, TNFAIP3, DGAT2, BTN1A1, TBC1D32, CCNG1, MPHOSPH6, TMEM218, NDUFS3, SOAT2, C5orf15, DDX46, RASSF1, SLURP1, PROZ, NOAZFP, NLE1, CCDC43, P4HA2, OCEL1, XPO6, CASZ1, LIPK, NACA,
NDUFV3, CFAP95, SPZ1, AFF3, ZDHHC12, APBB1, CPNE6, CCN5, ESS2, ABHD14B, COL7A1, DDI2, TSEN34, SLC25A44, FGF13, FXR2, FAM162A, DMWD, SIRT7, TTC24, ZGRF1, TRIM65, NIPAL2, PADI6, AK5,
COLGALT2, ZNF263, SLC3A1, DACH1, ADCY9, NADK, KDM6B, ACAD10, RAPGEF4, LPAR4, SPIRE1, EIF2S1, OMD, STARD7, PARD6B, SAMD14, PRKD2, MAGEB16, ICA1, GUK1, OLIG2, PIGP, CALML5, CAMSAP2, SF3A3,
VARS2, C15orf40, PSPH, PGBD5, NRTN, MDH1, GLRA3, EIF2B1, HES5, DNAAF3, TMEFF1, CDH13, HELB, SLC22A12, TMUB2, MKLN1, UBE2O, RPL19, ZNF367, FER, PPM1J, HTR3A, PLXNC1, VAX2, PLPPR4,
TIAL1, METTL13, MMP28, TERF2IP, LRRC56, MRPL36, TPM3, BIK, UPK3B, BKGD, STN1, KIDINS220, C9orf85, RBM26, TAS1R2, WDR62, TBP, ZNF280B, GTF2F2, AP2S1, CDON, BAMBI, DMBT1, RAB11FIP3, TSGA10IP,
RIN1, CAV1, TRPC6, HNRNPD, SFRP1, LARGE1, RPGR, CRACR2B, ARF6, WDR18, CENPN, BPTF, PDGFA, ZFP28, UBE2I, PRKAB1, SLC5A9, SYVN1, NECTIN2, RIOK2, BRI3BP, DHX34, GNG7, ZNF483, STARD13,
RHBDF2, ENOPH1, CCDC80, SORBS2, ANTXRL, TRIM25, GCM2, GEMIN8, DAB1, ERN2, CELA1, RASIP1, CSNK1G1, MTMR10, KATNIP, TRIM28, ABHD2, SOCS5, AZIN1, BAZ1B, TMEM35A, FHIP1A, AXL, SERPINA6, HAX1,
EDDM3B, LTK, RCC1, NKAIN2, MPG, C2orf76, IFT20, WAC, MTMR12, PALMD, LAT, KIAA0825, EGFR, ASF1B, SCN2A, NME8, SLC36A3, KBTBD7, SLC25A14, BTG2, EGFL7, BANP, METTL14, HACL2, SNAP29,
ANKRD49, SPMIP8, TRPV1, CLSPN, CDRT4, BCS1L, NACC1, ZKSCAN8, SLC22A1, DLX2, KCNE2, CCDC137, GPR84, DMRTB1, CORO1A, SLC7A14, MTHFS, RBP3, TFEB, IKZF3, BCL9L, PGM2L1, GAL3ST4, C6orf62, FBXW9,
BEST2, TULP1, CTDSP2, TDRP, VLDLR, HAUS7, CCDC22, RNH1, WBP4, IGSF8, ARRDC2, SLC27A1, PNISR, SPINT1, BFAR, LENEP, ADCYAP1R1, CDHR1, EPB42, HSPB7, BBOF1, RNF121, L3MBTL3, ARID5A, SLC45A3,
CHIA, RHOBTB2, F13B, ZFP36, D2HGDH, CTSF, EIF4EBP1, XRN2, FASTKD5, AKR1E2, SNF8, ACKR5, SLCO4A1, TMEM17, EME1, ZNF638, RAB27A, TERF1, RMP64, BZW1, ZNF25, LILRA5, WRAP53, TMEM205, STX1A,
C2CD5, TSLIG3C, GNG3, SEZ6L, ZWILCH, PRR15L, SMPD1, PFKFB4, MCUR1, ZNF565, LPIN3, NUCB2, ARHGEF9, PSMC3, ZNF664, XKR8, PLEKHA5, CD200, PATZ1, TBC1D10A, CYP3A5, EBNA1BP2, GPR39, MDFIC, ATP6V1C1,
TRUB2, GPR3, MRPS31, MEF2B, PSMC3IP, ELP2, ROBO4, SDCCAG8, CLSTN3, KRAS, SYT14, ZDHHC8, KASH5, SCGB3A2, PAK1, INO80C, SLX4, LVRN, CFB, HOXB2, LRBA, SLC2A3, CNTROB, MAPKAPK2, IL25,
CNOT6L, SLC34A3, RYR3, CCR8, PAK6, JHY, TAF6L, MAN1B1, CD74, SIKE1, FANK1, ERCC1, FCHO2, ZC3H3, SPMIP5, KDM6A, NME3, TGM5, TIPE3, TBC1D22B, TCF3, KCTD18, SARAF, TEAD4, EIF2B2,
MFSD6L, RAP2A, SEC22A, AHSG, DNAJB4, ZNRF2, NANP, CTU1, SP110, STC1, SUSD4, TRAFD1, CARM1, EVI2B, MIS18BP1, PGF, TIPIN, SHMT1, PTX3, PDCD4, ZCCHC18, HNRNPUL2, ZNF454, BDKRB1, CRTC2,
FRMPD1, APOA2, ZKSCAN3, MAB21L3, IL24, C5orf52, CAP2, KAT14, DCAF15, TRAM1, NOC3L, TMIE, LSR, CYP8B1, F2RL3, UHRF1, GLT1D1, SPIB, ZC3H12B, ERLIN2, SMG9, STYK1, CCDC92, ARSA, DFFB,
TMOD4, SCIN, SNRPB2, POU2AF1, CTPS2, CERS6, MACIR, TMEM168, DNASE1L3, LRTM1, GALNT2, NFXL1, TFB1M, HOXD1, SLC25A38, TSPAN10, MIS12, LIM2, ACKR1, RRP9, KIN, ATP4A, PCDHB1, KIF23, DPF2,
PRXL2C, OAZ3, HTT, MYO1H, LIF, CDK9, UNC50, PRKD3, PPP1R7, QTRT2, IL17RD, USP21, NEK6, PDXP, GABBR1, PHF23, DOCK3, SLAMF7, CMTM7, CHRAC1, GMDS, ADAMTS18, CEBPD, TARBP2, HEYL,
PCDHA12, SULT1C2, MED26, MYO7A, PNMA2, HAUS3, MXD3, DNA2, CRP, SSRP1, RNF114, AEBP2, SRP19, MAP3K20, RPL23, SLC52A2, SLC23A1, PEA15, SECTM1, ANGPT2, MED24, MYO1E, LRRIQ1, CCAR2, PPP4C,
STX19, NLRX1, NOC4L, COL23A1, ZDHHC6, HTR2B, SCX, MRPL57, COPZ2, GALK2, PLK1, WBP11, GRIK1, DBP, BOLL, SLC16A14, GPS2, CD53, PDE6A, SND1, CGREF1, ITPRIP, BCL2L11, MMP3, IL2RG,
PHPT1, CSRNP1, RCL1, MATN1, ATXN3, ARHGEF5, MBOAT7, MPO, ZNF467, KCTD4, PTH1R, SLC35G6, COL25A1, GSTO2, ZMYM1, CPSF7, CMBL, CDC37, UNCX, FAM178B, VAMP4, MYLK3, GSDMA, MED7, WIPF2,
SP6, KRT13, WDR27, PCSK2, DUSP29, VMA22, LKAAEAR1, DAPK2, PRRG2, NAGA, IL27, SLC7A13, PRPH2, RAB1A, PPP1R2, TLE3, RAB11FIP2, GORAB, TGFBR1, NANS, FHL5, RPL35, KLRD1, YME1L1, BMP15,
TUT7, GRXCR2, GINS3, CCHCR1, RP1L1, CDO1, GGT1, TSPAN5, GRHL1, SNX11, KRT7, RPS13, KATNAL1, PCGF5, HMCES, WDR55, WDR47, LUC7L3, KIF15, PLXDC1, PDK4, LGALSL, JDP2, CHURC1, CKAP2,
FZD1, EXTL2, ZBTB7C, FBLIM1, CERT1, UNC119, C2orf80, GABRB1, FXYD3, FBLN5, CCDC181, ST13, PCDHA13, EFNA2, BBS1, HEATR3, EMID1, CNOT8, TMEM140, TPP1, COG4, LGALS3, ZNF358, KDM8, SIGLEC9,
ZDHHC3, DNAJC28, ICAM2, EEPD1, UCMA, MAF1, WDR12, PRSS46P, TYW5, APOF, C1QTNF2, ANKDD1B, TMEM108, RUBCNL, NLRP4, FSD2, MSS51, CMTM3, KCNN4, PARP14, CXCR2, PTPDC1, MED22, POMGNT2, GRK2,
EIF3G, RNF4, MAD2L1BP, PSMD2, ARHGAP1, PITX3, RAB12, TOMM70, N4BP2L1, EMP2, DHX30, ULBP1, FBXO10, SRPX, POLA2, SLC2A10, SHKBP1, DDA1, CHPT1, PDE6D, REEP6, CRTC1, SPATS2, ABCF1, UTP4,
CCNB1, TTC21A, NEK5, PLAC1, GPA33, SEC63, APIP, PSMA5, OSGIN1, PSMF1, RGL2, PCDH18, ATP7A, CARHSP1, FLOT2, GIT1, RBFA, ABL1, CAMK1D, SLC1A2, SPDL1, PLEKHA1, TWF1, FUNDC1, TSC22D2,
FOXJ3, GALNT16, EPHX4, KLK5, DRC1, NTF3, GPR45, LIPT2, PNCK, TMEM98, B3GALNT1, UBL5, OGFOD3, SOFU1, PEDS1, DBX2, PHF7, DACT2, PNLIPRP2, ARL4C, PELI2, SSR3, IMPG2, TIMM50, XPA,
MTMR4, PLCD3, SERPINA10, DES, MUCL3, ERCC3, PDZRN3, HPS4, EMC3, SERTAD3, PIM2, IP6K2, MAPRE1, BCORL1, HMOX2, SCN5A, ADCY5, TPRG1, EXT2, LTBP4, POP1, KICS2, MCHR1, TRIB3, SNX2,
MCM2, PGS1, CXCR6, FSTL3, SNAI2, RP2, FXN, SFXN2, RPL27, GLE1, CRY2, MARK3, IGSF3, ARPC5, CYB561, SPINDOC, TASP1, ANXA10, MYOD1, DXO, MTARC1, IDO2, PTPN6, TMEM245, DCAKD,
CXCR5, CCDC169-SOHLH2, KCNJ9, HSD17B4, LSM12, MRPS16, CCRL2, FBXO45, MAPK9, CSMD3, KPNA3, PER3, MINDY3, VPS35, MTARC2, SSH2, APOLD1, THAP1, RUSC2, REG1A, UBE2Q1, APOOL, KCNJ16, EEF2, UPK1A,
NSD2, PAH, TLX1, GOLPH3L, EIF4EBP2, B3GNT4, CHRM1, PRKCQ, XYLB, SYTL1, CDK5RAP1, R3HDM4, USH1C, ADORA3, SLC4A10, SMYD3, SWI5, KIF3B, NAGK, MCAT, ZNF410, RGL1, C2orf42, FGF16, HORMAD2,
ADAMTS12, BEX3, TRH, PALM, CCDC148, ITPRIPL1, RPL11, FEM1B, CTBP2, SDHB, GON4L, MMP17, PCED1A, COL5A2, PIBF1, TLX2, NTMT1, RNF122, RPS15A, ENTPD7, CDC42EP5, GMPR2, TOX3, C3orf18, TERT,
ZWINT, H3C15, PLSCR4, METTL25B, TNNT3, EMC2, MMP8, MASP2, VWDE, HOXA9, MMP20, SSTR1, PRSS42P, CHST3, OMG, CTBS, FBXO25, TBCB, ZFP41, PIGN, APOA4, NUDT21, FAM81A, TIMM22, SLC38A10,
RIC8A, PRDM9, SMAD3, PPAT, SGK2, CDC42SE2, SPDEF, CAMK2D, ALOXE3, ARHGEF12, NRROS, ZNF354C, OXTR, SGCE, TUBGCP5, EPHB2, ZNF668, LRRC57, EPB41L2, ZNF436, DCTN2, DNASE2B, TGS1, ILKAP, CALR3,
EPHA3, FUCA1, HGFAC, WBP2NL, AP4S1, LUC7L, CACNA1E, EN2, PEX11A, ELOC, CDK5R1, RBM47, ALKBH5, POU2AF3, ESRP1, OVGP1, HK3, BIRC5, HMX2, ACAP3, TRDN, PRXL2A, CHAC2, ANKFN1, MFAP4,
MATN4, SORBS1, DENND1A, SFSWAP, RBM20, SAXO5, TCF12, ALKBH3, HAO2, MPRIP, TCEAL5, ZNF275, NOP56, FAM180A, MSC, PWP1, IQCC, ACOX2, RAP1B, ACTR2, MRPL53, TMEM221, DDN, SHPK, IL17B,
TMCO5A, OSBPL11, EDAR, GNRHR, KRT77, RLBP1, ATP6V1B1, EXO5, SMAD9, CEP170B, AASDHPPT, MMP12, VILL, GABRA3, RFX7, PDK1, MRI1, LYPLAL1, GTF2A2

Gene list: Cortical amygdalar area, posterior part, lateral zone, layer 1
